Organism: Homo sapiens
Source: Enrichr library DisGeNET
Set type: genes associated with a disease
Resource: https://www.disgenet.org

Genes (188):
CSF3, FERMT3, BATF2, PTGS1, HOTAIR, SLC12A2, MIR141, PIK3CD, FOXO3, POTEKP, COL11A2, PCBP2, IKBKE, RNF41, GATA3, ALG2, SOD2, SLFN5, GJA1, HAUS5, MIR21, KDM5A, ACKR3, EGFR, SLC9A9,
TNFSF10, NES, EMP3, ROS1, SNORD15A, STAT2, PROM1, PDK1, GRPR, USP5, TRAF6, ARF1, DEK, ACOT7, POTEM, HDAC6, TRAF2, SNHG7, AHR, GABPA, MIR4484, EFNB3, SOX2, CXCR4, RBPJ,
PIAS3, HDAC4, FSTL1, ZBTB35, ATRX, SIRT1, SNORD14E, MAP3K11, PRKAA2, PARP1, ACTG1, MIR146B, MIR613, HM13, ADA, SIX3, TLR4, PIK3CB, MIR330, MIR1288, SLC7A11, AKT1, NANOG, SH3GL2, MIR29A,
IDH2, MBD2, PIWIL1, KIT, MIR132, IRF3, EZH2, ERBB4, PPARA, MIR3908, NEU3, VCAM1, ABCG2, VEGFA, HSPA5, MIR154, ARRB1, CASP8, USP48, MSH3, SNORD14B, S100A4, PCLAF, HIF1A, MGMT,
NFE2L2, FOXG1, HOXA11, GDE1, CD70, ADARB2, CCN4, PIK3CG, MSN, EPO, GAS5, ALK, ASCL1, TERF1, HEY1, OLIG2, CSF2, KDM6B, MALAT1, GLS2, TP53, PTBP2, COPS6, VDAC1, PDGFRA,
ZHX1, TGFB1, MIR338, MIR485, PRKAB1, OSM, TRAF1, SYT7, CDK4, KLF6, TNF, PNOC, PIK3CA, TRIM3, ABCC1, MDM4, BAG3, ACTG2, H3-3A, SNORD35B, ACTBL2, ETS1, MIR183, SERPINA3, PCNA,
VDR, CTSK, SNORD14D, IL16, ABCB6, PRKAA1, TAC1, MIR198, PTPRZ1, GLI1, SPP1, FLT1, AGAP2, EPHA4, BMAL1, FHL5, TENM1, MET, ZBTB18, SNORD14C, PTEN, IDH1, NTSR1, GSR, STAT3,
POMGNT1, MBTPS1, PTGS2, ZEB1, HSP90AA1, IL1B, CPEB1, CD44, MALT1, MIR518B, TRIM8, STAT1, MIR223

Gene list: Adult Glioblastoma
